Organism: Mus musculus
Source: MSigDB 2026.2.Mm, GO biological process

Members (338):
Aacs Aanat Abat Abca1 Acaca Actc1 Actg2 Adal Adam15 Adcy1 Adcy2 Adcy3 Adcy5 Adcy6 Adcy7 Adcy8 Adh1 Adh7 Adipor2 Adra2a Agtr1a Ahr Akap8 Akr1c18 Akt1
Alad Alas1 Aldh1a1 Aldh2 Ankrd13c Anxa7 Apobec1 Ar Arpc2 Arsa Atp5f1a Avp Avpr1a Bak1 Bcl2 Bcl2l1 Birc2 Blm Borcs7 Brca1 Btg2 Cacna1b Cad Calm1 Calm2
Calm3 Car3 Card9 Cartpt Casp3 Casp8 Casp9 Cat Cbl Ccl19 Ccl2 Ccl21a Ccl21b Ccl3 Ccl7 Ccnd1 Ccr5 Ccr7 Cd14 Cdh1 Cdk1 Cdk4 Cdo1 Ces1a Ces1e
Ces1f Cftr Chrna7 Chrnb2 Cldn1 Cldn18 Cldn3 Cldn5 Cnr1 Comt Cps1 Cpt1a Creb1 Crh Crhbp Crhr1 Csn1s1 Ctnna1 Ctnnb1 Cyba Cybb Cyp27b1 Cyp7a1 Dag1 Dagla
Dbh Dmap1 Dnmt3a Drd2 Drd3 Eef1b2 Eef2 Efna5 Elk1 Epha5 Eps8 F7 Faah Fabp1 Fancb Fbp1 Fdx1 Fdx2 Fgf15 Fgf2 Fkrp Fos Fosb Foxo3 Foxp3
Fyn G6pd2 G6pdx Gabbr1 Gal Gata3 Gfap Ggh Ggt1 Ghr Gk Gkn2 Glb1 Glra1 Glra2 Glra3 Gnai1 Gnaq Gnas Gnrh1 Golph3 Got2 Gpld1 Gpr155 Gria2
Grin1 Grin2a Grin2b Grin3a Grip1 Gstp1 H6pd Hcn2 Hcrt Hdac6 Hdac8 Hmgcs2 Hnf1a Hnrnpd Hoxa1 Hpgd Hrh3 Hspa8 Htr1b Htr7 Ifitm5 Igf1 Igf1r Il2 Inhba
Inhbb Ireb2 Irs1 Itpr2 Jun Jund Jup Kcnmb1 Klf9 Lancl2 Larp1 Lct Lep Lipa Lrp6 Map4k1 Mdm2 Mir10a Mir10b Mir145a Mir152 Mir154 Mir200a Mir296 Mir29c
Mir30a Mir30e Mir339 Mir342 Mir362 Mir466 Mir466b-1 Mir466b-2 Mir466b-3 Mir466b-8 Mir466c-1 Mir466e Mir466p Mir496a Mir9-1 Mir9-2 Mir9-3 Mlc1 Mstn mt-Co2 mt-Cytb mt-Nd4 Myd88 Ncam1 Nedd8
Nefl Nfe2l1 Nlrp3 Npas4 Nppc Npy5r Nr0b2 Nr3c1 Nr3c2 Ntrk3 Oprd1 Oprk1 Oprl1 Oprm1 Osbpl7 Oxct1 Oxt P2ry4 P2ry6 Pck1 Penk Pf4 Phb1 Pick1 Pld2
Pmvk Pnoc Polb Ppara Ppp1r9b Prkaa1 Prkaa2 Prkca Prkce Prkd1 Prkn Psmd14 Ptch1 Pten Ptgdr Ptger1 Ptger2 Ptger3 Ptger4 Ptgfr Pth Rad51 Rap1a Rap1b Rara
Recql5 Rgs2 Rpl15 Rpl27 Rplp0 Rps6 S100b Scn11a Scnn1a Scnn1b Scnn1g Sdf4 Serpina1a Serpina1b Serpina1d Serpina1e Sfrp1 Sgk1 Shh Sigmar1 Sirt1 Slc12a3 Slc23a2 Slc2a4 Slc5a5
Slc6a3 Slit2 Slit3 Smad2 Smad3 Smo Sod1 Sod2 Sphk2 Spi1 Spidr Srebf1 Star Stk39 Tacr1 Tat Tbxa2r Tbxas1 Tdo2 Tgfb1 Tgfbr1 Tgfbr2 Tgfbr3 Th Tlr4
Tnfrsf11a Tnfsf4 Trh Trp53inp1 Tspo Ucn3 Ucp1 Unc79 Usp46 Vamp2 Vhl Wnk4 Zfp212

Set: GOBP_RESPONSE_TO_ALCOHOL
response to alcohol
Exact source: GO:0097305
